LINC00879
Homo sapiens, miEAA, NPInter mature

microRNAs (6):
hsa-miR-192-3p hsa-miR-215-5p hsa-miR-362-5p hsa-miR-485-3p hsa-miR-500b-5p hsa-miR-6884-5p
